microRNA set: LANCL3
Species: Homo sapiens
Database: miEAA, miRTarBase mature

microRNAs (63):
hsa-let-7a-3p, hsa-let-7b-3p, hsa-let-7f-1-3p, hsa-let-7f-2-3p, hsa-miR-101-3p, hsa-miR-1185-1-3p, hsa-miR-1185-2-3p, hsa-miR-1264, hsa-miR-1277-5p, hsa-miR-144-3p, hsa-miR-155-3p, hsa-miR-211-3p, hsa-miR-26a-1-3p, hsa-miR-26a-2-3p, hsa-miR-3184-3p, hsa-miR-329-3p, hsa-miR-362-3p, hsa-miR-3685, hsa-miR-384, hsa-miR-3941, hsa-miR-4252, hsa-miR-4258, hsa-miR-4486, hsa-miR-4649-5p, hsa-miR-466,
hsa-miR-4672, hsa-miR-4715-3p, hsa-miR-4719, hsa-miR-4731-3p, hsa-miR-4789-3p, hsa-miR-4789-5p, hsa-miR-4793-3p, hsa-miR-4801, hsa-miR-508-5p, hsa-miR-524-5p, hsa-miR-548aa, hsa-miR-548ac, hsa-miR-548ap-3p, hsa-miR-548bb-3p, hsa-miR-548d-3p, hsa-miR-548h-3p, hsa-miR-548t-3p, hsa-miR-548z, hsa-miR-5680, hsa-miR-5692b, hsa-miR-5692c, hsa-miR-603, hsa-miR-6508-5p, hsa-miR-6512-3p, hsa-miR-660-5p,
hsa-miR-661, hsa-miR-6720-5p, hsa-miR-6729-5p, hsa-miR-6828-5p, hsa-miR-6849-3p, hsa-miR-7108-3p, hsa-miR-766-3p, hsa-miR-7703, hsa-miR-8067, hsa-miR-8485, hsa-miR-939-3p, hsa-miR-9500, hsa-miR-98-3p
